syndromic X-linked intellectual disability Najm type
Mus musculus, Alliance of Genome Resources disease annotations

A syndromic X-linked intellectual disability characterized by severe intellectual disability, microcephaly with pontine and cerebellar hypoplasia that has material basis in heterozygous mutation or deletion in the CASK gene on chromosome Xp11.

Identifier: DOID:0060807
Synonyms: intellectual developmental disorder and microcephaly with pontine and cerebellar hypoplasia; Mental Retardation and Microcephaly with Pontine and Cerebellar Hypoplasia; MICPCH; MICPCH syndrome; MRXSNA; syndromic X-linked mental retardation, Najm type
Parent terms: is a syndromic X-linked intellectual disability; is a microcephaly
Evidence codes: IEA electronic annotation

Associated genes (6):
- Cask (calcium/calmodulin dependent serine protein kinase): implicated via orthology, IEA based on CASK (Hsa)
- Csnk1a1 (casein kinase 1, alpha 1): implicated via orthology, IEA based on HRR25 (Sce)
- Csnk1d (casein kinase 1, delta): implicated via orthology, IEA based on HRR25 (Sce)
- Csnk1e (casein kinase 1, epsilon): implicated via orthology, IEA based on HRR25 (Sce)
- Rpl10 (ribosomal protein L10): implicated via orthology, IEA based on RPL10 (Sce)
- Rpl10l (ribosomal protein L10-like): implicated via orthology, IEA based on RPL10 (Sce)
